Gene set: Oxidative phosphorylation
Species: Danio rerio
Database: FishEnrichr library KEGG 2019
Set type: genes taking part in a curated pathway

Genes (139):
- atp5f1a (ATP synthase F1 subunit alpha)
- atp5f1b (ATP synthase F1 subunit beta)
- atp5f1c (ATP synthase F1 subunit gamma)
- atp5f1d (ATP synthase F1 subunit delta)
- atp5f1e (ATP synthase F1 subunit epsilon)
- atp5mc1 (ATP synthase membrane subunit c locus 1)
- atp5mc3a (ATP synthase membrane subunit c locus 3a)
- atp5mc3b (ATP synthase membrane subunit c locus 3b)
- atp5mea (ATP synthase membrane subunit ea)
- atp5meb (ATP synthase membrane subunit eb)
- atp5mf (ATP synthase membrane subunit f)
- atp5mg (ATP synthase membrane subunit g)
- atp5pb (ATP synthase peripheral stalk-membrane subunit b)
- atp5pd (ATP synthase peripheral stalk subunit d)
- atp5pf (ATP synthase peripheral stalk subunit F6)
- atp5po (ATP synthase peripheral stalk subunit OSCP)
- atp6ap1a (ATPase H+ transporting accessory protein 1a)
- atp6ap1b (ATPase H+ transporting accessory protein 1b)
- atp6v0a1a (ATPase H+ transporting V0 subunit a1a)
- atp6v0a1b (ATPase H+ transporting V0 subunit a1b)
- atp6v0a2a (ATPase H+ transporting V0 subunit a2a)
- atp6v0a2b (ATPase H+ transporting V0 subunit a2b)
- atp6v0b (ATPase H+ transporting V0 subunit b)
- atp6v0ca (ATPase H+ transporting V0 subunit ca)
- atp6v0cb (ATPase H+ transporting V0 subunit cb)
- atp6v0d1 (ATPase H+ transporting V0 subunit d1)
- atp6v0e1 (ATPase H+ transporting V0 subunit e1)
- atp6v0e2 (ATPase H+ transporting V0 subunit e2)
- atp6v1aa (ATPase H+ transporting V1 subunit Aa)
- atp6v1ab (ATPase H+ transporting V1 subunit Ab)
- atp6v1b2a (ATPase H+ transporting V1 subunit B2a)
- atp6v1b2b (ATPase H+ transporting V1 subunit B2b)
- atp6v1c1a (ATPase H+ transporting V1 subunit C1a)
- atp6v1c1b (ATPase H+ transporting V1 subunit C1b)
- atp6v1d (ATPase H+ transporting V1 subunit D)
- atp6v1e1b (ATPase H+ transporting V1 subunit E1b)
- atp6v1f (ATPase H+ transporting V1 subunit F)
- atp6v1g1 (ATPase H+ transporting V1 subunit G1)
- atp6v1h (ATPase H+ transporting V1 subunit H)
- cox10 (cytochrome c oxidase assembly factor heme A:farnesyltransferase COX10)
- cox11 (cytochrome c oxidase copper chaperone COX11)
- cox15 (cytochrome c oxidase assembly factor COX15)
- cox17 (cytochrome c oxidase copper chaperone COX17)
- cox4i1 (cytochrome c oxidase subunit 4I1)
- cox4i1l (cytochrome c oxidase subunit 4I1, like)
- cox4i2 (cytochrome c oxidase subunit 4I2)
- cox5aa (cytochrome c oxidase subunit 5Aa)
- cox5ab (cytochrome c oxidase subunit 5Ab)
- cox5b2 (cytochrome c oxidase subunit 5B2)
- cox5ba (cytochrome c oxidase subunit 5Ba)
- cox5bb (cytochrome c oxidase subunit 5Bb)
- cox6a1 (cytochrome c oxidase subunit 6A1)
- cox6a2 (cytochrome c oxidase subunit 6A2)
- cox6b1 (cytochrome c oxidase subunit 6B1)
- cox6b2 (cytochrome c oxidase subunit 6B2)
- cox6c (cytochrome c oxidase subunit 6C)
- cox7a2a (cytochrome c oxidase subunit 7A2a)
- cox7a2l (cytochrome c oxidase subunit 7A2 like)
- cox7b (cytochrome c oxidase subunit 7B)
- cox7c (cytochrome c oxidase subunit 7C)
- cox8a (cytochrome c oxidase subunit 8A)
- cox8b (cytochrome c oxidase subunit 8B)
- coxfa4a (cytochrome c oxidase associated subunit FA4 a)
- coxfa4b (cytochrome c oxidase associated subunit FA4 b)
- cyc1 (cytochrome c1)
- lhpp (phospholysine phosphohistidine inorganic pyrophosphate phosphatase)
- mt-atp6 (ATP synthase 6, mitochondrial)
- mt-atp8 (ATP synthase 8, mitochondrial)
- mt-co1 (cytochrome c oxidase I, mitochondrial)
- mt-co2 (cytochrome c oxidase II, mitochondrial)
- mt-co3 (cytochrome c oxidase III, mitochondrial)
- mt-cyb (cytochrome b, mitochondrial)
- mt-nd1 (NADH dehydrogenase 1, mitochondrial)
- mt-nd2 (NADH dehydrogenase 2, mitochondrial)
- mt-nd3 (NADH dehydrogenase 3, mitochondrial)
- mt-nd4 (NADH dehydrogenase 4, mitochondrial)
- mt-nd4l (NADH dehydrogenase 4L, mitochondrial)
- mt-nd5 (NADH dehydrogenase 5, mitochondrial)
- mt-nd6 (NADH dehydrogenase 6, mitochondrial)
- ndufa1 (NADH:ubiquinone oxidoreductase subunit A1)
- ndufa10 (NADH:ubiquinone oxidoreductase subunit A10)
- ndufa11 (NADH:ubiquinone oxidoreductase subunit A11)
- ndufa12 (NADH:ubiquinone oxidoreductase subunit A12)
- ndufa13 (NADH:ubiquinone oxidoreductase subunit A13)
- ndufa2 (NADH:ubiquinone oxidoreductase subunit A2)
- ndufa3 (NADH:ubiquinone oxidoreductase subunit A3)
- ndufa4l2a (NDUFA4 mitochondrial complex associated like 2a)
- ndufa5 (NADH:ubiquinone oxidoreductase subunit A5)
- ndufa6 (NADH:ubiquinone oxidoreductase subunit A6)
- ndufa7 (NADH:ubiquinone oxidoreductase subunit A7)
- ndufa8 (NADH:ubiquinone oxidoreductase subunit A8)
- ndufa9a (NADH:ubiquinone oxidoreductase subunit A9a)
- ndufab1a (NADH:ubiquinone oxidoreductase subunit AB1a)
- ndufab1b (NADH:ubiquinone oxidoreductase subunit AB1b)
- ndufb10 (NADH:ubiquinone oxidoreductase subunit B10)
- ndufb11 (NADH:ubiquinone oxidoreductase subunit B11)
- ndufb2 (NADH:ubiquinone oxidoreductase subunit B2)
- ndufb3 (NADH:ubiquinone oxidoreductase subunit B3)
- ndufb4 (NADH:ubiquinone oxidoreductase subunit B4)
- ndufb5 (NADH:ubiquinone oxidoreductase subunit B5)
- ndufb6 (NADH:ubiquinone oxidoreductase subunit B)
- ndufb7 (NADH:ubiquinone oxidoreductase subunit B7)
- ndufb8 (NADH:ubiquinone oxidoreductase subunit B8)
- ndufb9 (NADH:ubiquinone oxidoreductase subunit B9)
- ndufc1 (NADH:ubiquinone oxidoreductase subunit C1)
- ndufc2 (NADH:ubiquinone oxidoreductase subunit C2)
- ndufs1 (NADH:ubiquinone oxidoreductase core subunit S1)
- ndufs2 (NADH:ubiquinone oxidoreductase core subunit S2)
- ndufs3 (NADH:ubiquinone oxidoreductase core subunit S3)
- ndufs4 (NADH:ubiquinone oxidoreductase subunit S4)
- ndufs5 (NADH:ubiquinone oxidoreductase subunit S5)
- ndufs6 (NADH:ubiquinone oxidoreductase subunit S6)
- ndufs7 (NADH:ubiquinone oxidoreductase core subunit S7)
- ndufs8a (NADH:ubiquinone oxidoreductase core subunit S8a)
- ndufs8b (NADH:ubiquinone oxidoreductase core subunit S8b)
- ndufv1 (NADH:ubiquinone oxidoreductase core subunit V1)
- ndufv2 (NADH:ubiquinone oxidoreductase core subunit V2)
- ndufv3 (NADH:ubiquinone oxidoreductase subunit V3)
- ppa1a (inorganic pyrophosphatase 1a)
- ppa1b (inorganic pyrophosphatase 1b)
- ppa2 (inorganic pyrophosphatase 2)
- sdha (succinate dehydrogenase complex, subunit A, flavoprotein (Fp))
- sdhb (succinate dehydrogenase complex, subunit B, iron sulfur (Ip))
- sdhc (succinate dehydrogenase complex, subunit C, integral membrane protein)
- sdhda (succinate dehydrogenase complex, subunit D, integral membrane protein a)
- sdhdb (succinate dehydrogenase complex, subunit D, integral membrane protein b)
- tcirg1a (T cell immune regulator 1, ATPase H+ transporting V0 subunit a3a)
- tcirg1b (T cell immune regulator 1, ATPase H+ transporting V0 subunit a3b)
- uqcr10 (ubiquinol-cytochrome c reductase, complex III subunit X)
- uqcr11 (ubiquinol-cytochrome c reductase, complex III subunit XI)
- uqcrb (ubiquinol-cytochrome c reductase binding protein)
- uqcrc1 (ubiquinol-cytochrome c reductase core protein 1)
- uqcrc2a (ubiquinol-cytochrome c reductase core protein 2a)
- uqcrc2b (ubiquinol-cytochrome c reductase core protein 2b)
- uqcrfs1 (ubiquinol-cytochrome c reductase, Rieske iron-sulfur polypeptide 1)
- uqcrh (ubiquinol-cytochrome c reductase hinge protein)
- uqcrq (ubiquinol-cytochrome c reductase, complex III subunit VII)
- zgc:123301 (zgc:123301)
- zgc:163069 (zgc:163069)
